# Ggcx

Organism: Mus musculus
Source: miEAA, NPInter mature

microRNAs (16):
mmu-miR-106a-5p mmu-miR-106b-3p mmu-miR-138-5p mmu-miR-17-3p mmu-miR-188-3p mmu-miR-205-5p mmu-miR-20a-3p mmu-miR-20b-3p mmu-miR-302c-3p mmu-miR-320-3p mmu-miR-325-3p mmu-miR-6383 mmu-miR-652-3p mmu-miR-7061-3p mmu-miR-874-3p mmu-miR-93-3p
